Organism: Homo sapiens
Source: miEAA, GO Annotations indirect mature

microRNAs (204):
hsa-let-7g-3p, hsa-miR-1-3p, hsa-miR-103a-3p, hsa-miR-106a-5p, hsa-miR-106b-5p, hsa-miR-107, hsa-miR-10b-3p, hsa-miR-1202, hsa-miR-1233-5p, hsa-miR-124-3p, hsa-miR-1245a, hsa-miR-125a-3p, hsa-miR-125a-5p, hsa-miR-1273h-5p, hsa-miR-1281, hsa-miR-1303, hsa-miR-1343-3p, hsa-miR-138-1-3p, hsa-miR-146a-5p, hsa-miR-1470, hsa-miR-149-3p, hsa-miR-15a-5p, hsa-miR-15b-5p, hsa-miR-16-5p, hsa-miR-17-5p,
hsa-miR-181a-5p, hsa-miR-183-5p, hsa-miR-186-3p, hsa-miR-195-5p, hsa-miR-19b-3p, hsa-miR-20a-5p, hsa-miR-20b-5p, hsa-miR-21-5p, hsa-miR-214-3p, hsa-miR-214-5p, hsa-miR-24-3p, hsa-miR-2681-5p, hsa-miR-26b-5p, hsa-miR-302a-3p, hsa-miR-302b-3p, hsa-miR-302c-3p, hsa-miR-302d-3p, hsa-miR-302e, hsa-miR-3074-5p, hsa-miR-30b-3p, hsa-miR-30c-1-3p, hsa-miR-30c-2-3p, hsa-miR-3122, hsa-miR-3124-3p, hsa-miR-3125,
hsa-miR-3145-5p, hsa-miR-329-3p, hsa-miR-329-5p, hsa-miR-331-3p, hsa-miR-335-5p, hsa-miR-362-3p, hsa-miR-3674, hsa-miR-3689a-3p, hsa-miR-3689b-3p, hsa-miR-3689c, hsa-miR-371a-5p, hsa-miR-371b-5p, hsa-miR-372-3p, hsa-miR-373-3p, hsa-miR-373-5p, hsa-miR-378a-5p, hsa-miR-383-3p, hsa-miR-3913-5p, hsa-miR-3916, hsa-miR-3934-5p, hsa-miR-3941, hsa-miR-3972, hsa-miR-424-5p, hsa-miR-4284, hsa-miR-4421,
hsa-miR-4422, hsa-miR-4438, hsa-miR-4464, hsa-miR-4469, hsa-miR-4470, hsa-miR-4481, hsa-miR-4505, hsa-miR-450a-1-3p, hsa-miR-450b-3p, hsa-miR-4539, hsa-miR-4640-5p, hsa-miR-4667-3p, hsa-miR-4685-5p, hsa-miR-4691-5p, hsa-miR-4695-5p, hsa-miR-4703-3p, hsa-miR-4713-3p, hsa-miR-4726-5p, hsa-miR-4728-5p, hsa-miR-4731-5p, hsa-miR-4732-5p, hsa-miR-4735-5p, hsa-miR-4745-5p, hsa-miR-4748, hsa-miR-4755-3p,
hsa-miR-4768-3p, hsa-miR-4775, hsa-miR-4786-3p, hsa-miR-4789-5p, hsa-miR-485-5p, hsa-miR-497-5p, hsa-miR-498-5p, hsa-miR-5003-5p, hsa-miR-5006-5p, hsa-miR-5010-3p, hsa-miR-5087, hsa-miR-5089-5p, hsa-miR-512-3p, hsa-miR-512-5p, hsa-miR-513b-5p, hsa-miR-516a-3p, hsa-miR-516b-3p, hsa-miR-5186, hsa-miR-5193, hsa-miR-5197-5p, hsa-miR-519d-3p, hsa-miR-520a-3p, hsa-miR-520b-3p, hsa-miR-520c-3p, hsa-miR-520d-3p,
hsa-miR-520e-3p, hsa-miR-520g-3p, hsa-miR-520h, hsa-miR-526b-3p, hsa-miR-548ao-5p, hsa-miR-548ax, hsa-miR-556-3p, hsa-miR-5585-5p, hsa-miR-5589-5p, hsa-miR-561-3p, hsa-miR-5699-3p, hsa-miR-574-5p, hsa-miR-5787, hsa-miR-590-3p, hsa-miR-592, hsa-miR-597-5p, hsa-miR-603, hsa-miR-615-3p, hsa-miR-616-5p, hsa-miR-619-5p, hsa-miR-638, hsa-miR-640, hsa-miR-6504-3p, hsa-miR-6506-5p, hsa-miR-6508-3p,
hsa-miR-6512-3p, hsa-miR-6513-3p, hsa-miR-6513-5p, hsa-miR-6514-3p, hsa-miR-665, hsa-miR-668-3p, hsa-miR-6720-5p, hsa-miR-6778-3p, hsa-miR-6778-5p, hsa-miR-6779-5p, hsa-miR-6780a-5p, hsa-miR-6783-3p, hsa-miR-6784-5p, hsa-miR-6785-5p, hsa-miR-6788-5p, hsa-miR-6790-3p, hsa-miR-6791-3p, hsa-miR-6792-3p, hsa-miR-6799-5p, hsa-miR-6807-5p, hsa-miR-6811-3p, hsa-miR-6821-3p, hsa-miR-6829-3p, hsa-miR-6831-3p, hsa-miR-6832-5p,
hsa-miR-6835-3p, hsa-miR-6837-5p, hsa-miR-6838-5p, hsa-miR-6840-3p, hsa-miR-6847-3p, hsa-miR-6849-3p, hsa-miR-6853-5p, hsa-miR-6859-5p, hsa-miR-6867-5p, hsa-miR-6883-5p, hsa-miR-6884-5p, hsa-miR-7106-5p, hsa-miR-7109-3p, hsa-miR-7113-5p, hsa-miR-7151-3p, hsa-miR-7162-5p, hsa-miR-758-3p, hsa-miR-759, hsa-miR-764, hsa-miR-769-3p, hsa-miR-7843-3p, hsa-miR-7977, hsa-miR-8079, hsa-miR-8485, hsa-miR-877-5p,
hsa-miR-887-5p, hsa-miR-92a-3p, hsa-miR-93-5p, hsa-miR-98-5p

microRNA set: regulation of T cell activation (GO:0050863)
